Organism: Homo sapiens
Source: ChEA3 tissue library, liver
Content: genes co-expressed with the factor in samples of this tissue

Co-expressed genes (300):
NFATC1, PLK3, PHACTR1, R3HDM4, SEMA4A, VPS37B, HBD, ZC3H12A, RELT, RALGDS, NLRP12, NFKBID, MAP3K8, TLE3, CARD19, FMNL1, DOK3, PRAM1, FERMT3, NCF4, STX11, SBNO2, FAM110A, PLAUR, BTBD19,
FCAR, CD83, NR4A1, FOSB, RILPL2, FCHO1, ELL, MS4A3, RNF24, JAK3, RNF122, MEFV, GNA15, SLC11A1, CFD, MMP19, UIMC1, C5AR1, PADI4, ORAI2, MCEMP1, DEFA4, RP11-192H23.4, CD300E, SLC10A3,
RFX1, TAMALIN, ITPRIP, PNPLA1, P2RX1, NLRP3, BPI, BAG3, EVA1C, C15orf40, MAFF, ITGAX, MOB3C, CA1, YBX3, MAP2K3, ATP2A3, PEAK3, FXYD5, KDM6B, F2RL3, ADGRE2, PTAFR, GPSM3, CFAP45,
MYADM, CGAS, RADIL, CCDC157, KLF4, OSM, RASGRP4, ITGB3BP, GPR84, MXD1, PRRT1, BCL2A1, SH2B2, UPP1, ATP1A3, DENND3, CTSG, LILRB3, CCL2, JUND, METRNL, ABCA13, FOSL2, ITGAM, DEFA3,
GAS2L1, RASSF2, TBXAS1, GPR132, OR2B11, BICD2, PTPRE, PADI2, SOCS3, RAB44, BBS5, PLEKHO2, CCL3L3, SPNS3, DEFA1, MAP1S, LMTK1, MPO, RAP1GAP2, TSC22D1, KLHL6, NCF1, AZU1, VSIR, RRP12,
CEBPE, DEFA1B, LTF, PRELID3A, PPRC1, ALOX5, PRTN3, DOK1, HCK, AGAP2, KLF2, CD37, WAS, RASGRP2, RFLNB, ADCY3, NFKB2, ELF4, HK3, NOTCH1, MOB3A, AKIRIN2, ELANE, MMP25, CFAP119,
KCNA3, PGLYRP1, EGR4, CEACAM4, IL1B, RASA3, SPI1, OTUD1, MLNR, ABTB1, OSCAR, PARVB, PRRT4, FOLR3, MAP4K2, LLNLF-173C4.2, RETN, ABCB9, IGHV3-72, GADD45B, PGS1, SEPTIN5, C21orf58, DOT1L, GMIP,
CEACAM8, NTNG2, NCF1B, CPNE5, KCNJ14, RP4-756H11.5, STXBP2, UBXN11, TNK2, MMP9, CEBPB, ISY1, SLC8A3, RP11-342M3.2, CDKN2D, DDX51, SHKBP1, CSF2RB, KIF18B, CEP135, MMP8, DNAAF11, GRM6, PRKCD, NOD1,
TBXA2R, RPA1, FOXC1, C19orf38, TMEM67, CMIP, GATA2, PLEK, NT5M, SNN, TUBA4A, ORAI1, RGS19, CCDC18, ZNF367, CTD-2135J3.4, KLHL35, RP11-229P13.27, SLC43A2, MTCYBP22, CAMP, MIDN, SP2, PTGIR, LILRB2,
PIM3, RP11-1166P10.8, GFI1B, MTURN, RIT1, TLE4, RGL4, SLC38A9, TADA2A, TAGLN2, CFAP144P2, ACSBG1, FPR1, CEP295NL, SSBP2, PLEKHO1, TRIM58, LRRC25, SERPINB10, LANCL3, PLEKHM1P1, MCTP1, SMIM3, SLX4, IGHV3-54,
FHL1, ZNF876P, ZYX, PRICKLE3, PTGES3L, GNL3L, TSC22D2, ITPKB, MADD, PDLIM7, TLNRD1, CMAHP, SMIM5, CHTF18, GP1BB, FBXL14, IGHV3-75, GP6, MAX, CXCR2, IER5, NCF1C, UNC13D, OAZ1, SNAI1,
ESAM, CH17-60O17.7, RPL21P135, STON2, NCOR2, ASTL, PELI2, IGHJ3P, AC008984.7, CDYL, RP11-12A2.1, ALOX12, PRTFDC1, LMNA, TREM1, CASP2, CSTPP1, PINLYP, ANKRD33B, GLA, TREML3P, PDZD4, BEST1, PIP4P2, CCRL2

Transcription factor: RFX2 (regulatory factor X2)
